GO term: GMP biosynthetic process
Species: Danio rerio
Database: Gene Ontology annotations
Description: The chemical reactions and pathways resulting in the formation of GMP, guanosine monophosphate.
Identifier: GO:0006177
Synonyms: GMP anabolism; GMP biosynthesis; GMP formation; GMP synthesis
Parent terms: is a purine ribonucleotide biosynthetic process; is a purine ribonucleoside monophosphate biosynthetic process; is a GMP metabolic process
Child terms with annotated genes: GMP salvage (1); 'de novo' GMP biosynthetic process (1)
Aspect: biological process
Evidence codes: IBA biological aspect of ancestor; IEA electronic annotation

Genes annotated directly (4):
- impdh1a (inosine monophosphate dehydrogenase 1a): involved in, IEA
- impdh1b (inosine monophosphate dehydrogenase 1b): involved in, IEA
- impdh2 (inosine monophosphate dehydrogenase 2): involved in, IEA
- gmps (guanosine monophosphate synthase): involved in, IEA; IBA

Further genes annotated to more specific terms (1):
- prtfdc1a (phosphoribosyl transferase domain containing 1a)
